ABCC5
Homo sapiens, miEAA, NPInter mature

microRNAs (119):
- hsa-miR-519c-3p
- hsa-miR-129-2-3p
- hsa-miR-634
- hsa-miR-4500
- hsa-miR-34a-3p
- hsa-miR-504-5p
- hsa-miR-769-3p
- hsa-miR-101-3p
- hsa-miR-21-3p
- hsa-miR-188-3p
- hsa-miR-30e-3p
- hsa-miR-450b-3p
- hsa-miR-10b-3p
- hsa-miR-4302
- hsa-miR-544b
- hsa-miR-34c-3p
- hsa-miR-558
- hsa-miR-516a-3p
- hsa-miR-494-3p
- hsa-miR-143-3p
- hsa-miR-1273c
- hsa-miR-449b-3p
- hsa-miR-100-3p
- hsa-miR-30a-3p
- hsa-miR-624-3p
- hsa-miR-146a-3p
- hsa-miR-526b-3p
- hsa-miR-4313
- hsa-miR-4458
- hsa-miR-1253
- hsa-miR-23b-3p
- hsa-miR-140-3p
- hsa-miR-497-3p
- hsa-miR-30c-1-3p
- hsa-miR-194-3p
- hsa-miR-144-3p
- hsa-miR-4318
- hsa-miR-519d-3p
- hsa-miR-16-1-3p
- hsa-miR-548x-3p
- hsa-miR-3175
- hsa-miR-765
- hsa-miR-124-3p
- hsa-miR-196b-3p
- hsa-miR-107
- hsa-miR-570-3p
- hsa-miR-607
- hsa-miR-23a-3p
- hsa-miR-616-3p
- hsa-miR-6504-5p
- hsa-miR-15a-3p
- hsa-miR-7-1-3p
- hsa-miR-3194-5p
- hsa-miR-323a-3p
- hsa-miR-1827
- hsa-miR-3065-3p
- hsa-miR-98-5p
- hsa-miR-515-3p
- hsa-miR-495-3p
- hsa-miR-362-3p
- hsa-miR-103a-2-5p
- hsa-miR-106b-3p
- hsa-miR-519b-3p
- hsa-miR-146b-3p
- hsa-miR-612
- hsa-miR-20a-3p
- hsa-miR-770-5p
- hsa-miR-548d-3p
- hsa-miR-30d-3p
- hsa-miR-518c-3p
- hsa-miR-125a-3p
- hsa-miR-1227-3p
- hsa-miR-588
- hsa-miR-3163
- hsa-miR-1229-3p
- hsa-miR-516b-3p
- hsa-miR-329-3p
- hsa-miR-551b-3p
- hsa-miR-2110
- hsa-miR-199a-3p
- hsa-miR-519e-3p
- hsa-miR-122-3p
- hsa-miR-17-3p
- hsa-miR-590-3p
- hsa-miR-3138
- hsa-miR-3064-5p
- hsa-miR-4306
- hsa-miR-514b-3p
- hsa-miR-514a-3p
- hsa-miR-185-3p
- hsa-miR-548t-5p
- hsa-miR-130a-3p
- hsa-miR-502-3p
- hsa-miR-605-5p
- hsa-miR-223-3p
- hsa-miR-1324
- hsa-miR-205-3p
- hsa-miR-3192-5p
- hsa-miR-424-3p
- hsa-miR-513a-3p
- hsa-miR-195-3p
- hsa-miR-2115-3p
- hsa-miR-432-3p
- hsa-miR-7-2-3p
- hsa-miR-106a-3p
- hsa-miR-199b-3p
- hsa-miR-15b-3p
- hsa-miR-335-3p
- hsa-miR-3120-3p
- hsa-miR-548c-3p
- hsa-miR-1233-3p
- hsa-miR-449a
- hsa-miR-4252
- hsa-miR-20b-3p
- hsa-miR-4290
- hsa-miR-545-3p
- hsa-miR-4330
- hsa-miR-519a-3p
- hsa-miR-93-3p
